microRNA set: GO0019226 transmission of nerve impulse
Species: Homo sapiens
Database: miEAA, miRWalk GO mature

microRNAs (13):
- hsa-miR-100-5p
- hsa-miR-101-3p
- hsa-miR-17-5p
- hsa-miR-18a-5p
- hsa-miR-192-5p
- hsa-miR-197-3p
- hsa-miR-215-5p
- hsa-miR-218-5p
- hsa-miR-375-3p
- hsa-miR-377-3p
- hsa-miR-378a-3p
- hsa-miR-504-5p
- hsa-miR-99b-5p
